# Dendritic cell, Lymph node, Hodgkin Lymphoma

Organism: Homo sapiens
Source: CellMarker 2.0
Tissue: Lymph node
Condition: Hodgkin Lymphoma

Marker genes (1):
- CD83 (CD83 molecule): review (PMID 32703953)

Cell Ontology: CL:0000451
Papers: Hodgkin lymphoma. Nature reviews. Disease primers 2020 (PMID 32703953)
